# mesodermal cell fate determination

Organism: Caenorhabditis elegans
Source: Gene Ontology annotations
Aspect: biological process
Evidence codes: IGI genetic interaction; IMP mutant phenotype

The cell fate determination process in which a cell becomes capable of differentiating autonomously into a mesoderm cell regardless of its environment; upon determination, the cell fate cannot be reversed.

Genes annotated directly (1):
- pop-1 (Protein pop-1): involved in, IGI with mex-1, par-1, pie-1 PMID:7585963; IMP PMID:7585963

Identifier: GO:0007500
Synonyms: mesoderm cell fate determination
Parent terms: is a cell fate determination; part of mesodermal cell fate commitment
